Organism: Homo sapiens
Source: Enrichr library Jensen COMPARTMENTS
Set type: proteins located in a subcellular compartment
Resource: http://compartments.jensenlab.org/

Genes (15):
AMY2A, DNAJC21, TIMP1, HBA2, ISCA1, TRIO, HBA1, SERPINC1, PTPN9, SERPIND1, HLA-A, HEBP1, ACKR1, TNFRSF25, ISCA2

Gene list: Isoamylase complex
